Chordoma
Homo sapiens, Enrichr library Rare Diseases GeneRIF Gene Lists

Set type: genes associated with a disease
Resource: https://www.ncbi.nlm.nih.gov/gene/about-generif

Genes (107):
ABCB1 ABCC1 ACTA2 ADAR ADARB1 AKT1 ALDH1A1 AMACR ANO1 AR BAP1 BCL2L1 BIRC5 BMP4 CD24 CD274 CD40 CDKN2A CDKN2B CHUK CRP CSPG4 CTSK EGFR EIF4EBP1
ENO1 ERG ETS2 EWSR1 EZH2 EZR FGFR2 FGFR4 FHIT FUBP1 GFAP GNRH1 HGF HIF1A HSP90B1 IDH1 IDH2 IGF1 IGF1R IGF2 IGF2BP3 KDR KIT LGALS3 LIF
LYST MAP2K1 MET MGMT MIR1-1 MIR1-2 MIR10A MIR1237 MIR125A MIR140 MIR155 MIR193A MIR222 MIR31 MIR31HG MIR34A MIR608 MIR671 MKI67 MMP1 MMP2 MMP9 MTOR MUC1 MYC
NFKB1 NR5A1 PARP1 PAX8 PBRM1 PDCD1 PDCD1LG2 PDGFRA PDGFRB PDPN PHLPP1 PIM1 PKM PLAU PTEN PTGS2 PTK2B PTP4A3 RAF1 SETD2 SMAD4 SMAD5 SMARCB1 SNAI2 SOX9
SPHK1 TBX1 TBXT TFE3 TP53 TP63 VEGFA
